Organism: Rattus norvegicus
Source: Reactome, Enrichment Map gene sets
Note: members projected from human orthologs

Genes (5):
- Dock3 (dedicator of cyto-kinesis 3)
- Ntrk2 (neurotrophic receptor tyrosine kinase 2)
- Fyn (FYN proto-oncogene, Src family tyrosine kinase)
- Bdnf (brain-derived neurotrophic factor)
- Rac1 (Rac family small GTPase 1)

Pathway: NTRK2 activates RAC1
Identifier: 10186991
